Set: PRKCI
Species: Homo sapiens
Database: Harmonizome dataset Pathway Commons Protein-Protein Interactions
Description: protein kinase C, iota. This gene encodes a member of the protein kinase C (PKC) family of serine/threonine protein kinases. The PKC family comprises at least eight members, which are differentially expressed and are involved in a wide variety of cellular processes. This protein kinase is calcium-independent and phospholipid-dependent. It is not activated by phorbolesters or diacylglycerol. This kinase can be recruited to vesicle tubular clusters (VTCs) by direct interaction with the small GTPase RAB2, where this kinase phosphorylates glyceraldehyde-3-phosphate dehydrogenase (GAPD/GAPDH) and plays a role in microtubule dynamics in the early secretory pathway. This kinase is found to be necessary for BCL-ABL-mediated resistance to drug-induced apoptosis and therefore protects leukemia cells against drug-induced apoptosis. There is a single exon pseudogene mapped on chromosome X. [provided by RefSeq, Jul 2008] (NCBI Entrez Gene Database, 5584)
Link: http://www.ncbi.nlm.nih.gov/gene/5584
Set type: interacting protein
Association: protein-protein associations from low-throughput or high-throughput protein-protein interaction data
Measurement: association by data aggregation

Genes (1318):
IRAK1, SLX4IP, UBR5, AIMP2, FLCN, TRIP10, SF3A1, SRSF3, ABHD10, TIAL1, LSM7, SOS2, DDX24, PATJ, HNRNPD, RPS6KB2, RPL26, GYG1, GAB1, MTPN, UBE2O, EEF2, NKRF, HNRNPU, KRT1,
KRT6A, RPL24, GTF2E1, FNIP1, NOM1, DRG1, SHC3, HSP90B1, ASF1A, ASCC3, TFPI, PARD3, MAGED1, ATP5F1A, FGFR4, EXOSC6, KRT78, CHCHD1, TSC2, EIF5A2, PGD, ACADM, SNRNP200, COPB1, ADAP1,
RPL36, DLAT, RBM15B, MAP4K4, KRT85, ZNF207, BLOC1S5, IKBKG, INSR, CHRM4, EZR, PIK3C2A, VTN, PALS1, MTREX, SERBP1, DGAT2L7P, SMURF2, RAB11FIP1, GRIN2D, IL1RAP, PUF60, YBX3, TUBB1, PARD6G,
FBL, TPR, CPSF7, KEAP1, AMPD1, NUDT1, EXOSC10, KRT82, CSNK1E, IMP3, RPL12, POLR2E, SLC25A3, CALU, SNRNP27, PRKAA1, HNF4A, BCKDHA, ECT2, RPL15, PPP1CC, CTSD, PEBP1, GMDS, RPS10,
TARDBP, RPL7L1, PRPF31, OAT, PHB1, HARS1, ENO1, SUB1, CALR, DNAJA2, PEF1, CSTA, SEC23A, RAB11FIP2, MYH9, IGHM, UBAP2L, CEP78, PLS3, CEP85L, INS, RPL14, YME1L1, H4C6, NDUFA5,
ATG16L1, TRIM41, GRIN3A, SAFB2, PRPF8, ALYREF, PMPCA, SRSF10, SNRPD1, KBTBD7, RAB4A, CDK7, GTPBP4, TAGLN2, IPO7, PARS2, RAB33B, WDR82, MAST2, YWHAG, LRRC59, RPS9, TRIM25, NEK9, HSPD1,
PEG10, SPICE1, IGHA1, H1-5, NUP214, CCT3, DUS3L, PDHB, PRKAG1, RBM34, SART1, RAB2A, RNPS1, YAE1, CAPRIN1, KCNH2, RPL7A, MPP2, PRKCZ, LIN7A, DYNC1H1, EXOSC9, TECR, RPS13, NBR1,
IQSEC1, ASPRV1, HSPA1L, RPLP1, CCT8, RPS3, HPRT1, ZFP36L2, MICU1, CACNA1A, HSP90AB2P, FLNA, GRB14, DDX21, MSH6, ZNF510, ENO2, THUMPD1, PRDX3, FOXK1, VAMP8, CRTC1, SERPINH1, COX11, RPS18,
SND1, LAGE3, TUBA3C, ARAF, PDIA3, RBBP6, C1QBP, ANXA7, TSR2, PURA, CSNK2A2, TSLIG3A, RPL7, PLK1, SEC24A, ANKRD28, MAP4, RASA4, SDHB, POLR3C, CSNK2A1, RAB35, RPF2, ADAM17, FASTKD2,
ALDH9A1, NFATC1, CCAR1, HSP90AA1, TBC1D15, AHNAK, RBM12, DCD, FBXW7, OSBPL8, TBC1D2B, POP4, NIPSNAP2, GYS1, HNRNPH1, RPS26, AAK1, RRS1, PHLPP1, GDI2, RAB11FIP5, RNF20, SET, RPS11, DHX8,
WDR77, KRT14, CDSN, UTP18, RPLP2, TSN, TRMT61B, LRPPRC, EIF2S1, MAPT, DDX42, CAND1, LONP1, KRT13, FOXO3, ACACA, CARM1, ERC1, RTRAF, PCBP2, RPL31, NCKAP1, PRRC2C, DOCK1, PLCG2,
ATG7, MCCC2, PRDX2, RPS3A, TAF15, YTHDC2, HNRNPL, GPI, PIK3C2B, HAT1, SPHK2, SMARCB1, DSC1, FBXW11, MATR3, BCL2L2-PABPN1, ATP5MG, KRT2, PIK3R5, HSD17B10, SMG1, NME2, CLIC1, SRSF2, CLPB,
GSTP1, EIF3E, PLOD3, ARHGAP17, RAB1A, CLTC, HSPE1, GM2A, FABP5, PYGL, LMNA, MYO1C, NAP1L4, GART, EXOSC2, PKM, DSP, DLST, IGKV1-5, XRCC6, RPLP0, IMPDH2, TMED10, ERBB4, PPP2CA,
TSC1, SNRNP70, KYAT3, HNRNPA3, ZC3H15, RBM12B, PRH2, CCT4, LETM2, LYAR, RPS16, AGO3, SLC16A1, EEF1D, MAP1LC3B, EXOSC3, ACTA2, MRPS12, PRPH, GRWD1, SERPINB5, SNRPB, GSN, PLRG1, DNAJC7,
RPS6, NUDC, PCNA, PIK3C3, TMLHE, CBS, LRRC15, NADK, CHEK1, MAP1B, CLINT1, HNRNPA2B1, IPO5, NSUN2, SF3B5, HSP90AA2P, SRGAP2, RASSF8, REEP1, SERPINB3, CHTOP, RAB3GAP1, LARS1, SMARCC2, PIK3CG,
RPL30, STIP1, AMOTL2, FHOD1, MARK1, ESF1, STBD1, HMGB2, DENND4A, LDHA, SRSF11, PPP3CB, ANKFY1, KRT75, ACAT1, SLC25A6, RPL28, SUGT1, CUL3, EPPK1, PIK3CB, CBR3, HSPA4, ZYX, CYP4Z2P,
ECH1, C11orf58, FRS2, KRT9, WDR11, CDK18, GLA, SRP9, PSMC3, LLGL1, NIPSNAP1, H2AZ2, PNMA1, RPL21, WDR45B, AFDN, DNAAF4, PPIB, G3BP2, EGFR, ATP5F1B, RPL18, METTL1, SERPINB2, H2BC13,
ATG2A, CHRM2, CAD, TRIM28, RELA, PRPF38B, DDX1, CKB, SHMT1, RPL37A, STAT5B, RAF1, FUBP1, APP, HKDC1, DHX15, RAE1, DPF2, RNMT, SFN, BAD, PLA2G4A, MRPS11, SARS2, G3BP1,
LUC7L3, ILF3, COPG1, FTO, CSDE1, YWHAZ, SLX4, SF3B4, HNRNPH3, MAP1LC3A, CORO1C, DUT, HNRNPC, IK, SNRPG, DSC2, SEC23B, ALDH3A2, PNMA2, DIS3, ACTBL2, ACTB, YWHAB, C18orf32, SSR4,
ATP5F1C, SAP18, ALDH2, NCOA5, CCT2, TIMM13, WDR48, RBM22, CTSA, RDX, IKBKB, AHCYL2, MAP1A, DDX41, EIF4H, DDX27, EBNA1BP2, ABCF1, LRRC47, SNRPA, AIMP1, MARK2, LSR, KSR1, AHCYL1,
CIZ1, UCHL1, MYCBP2, UBD, TSC22D1, WWC1, RCC2, RPS2, ZC3H4, LLGL2, EIF4B, NONO, RPL23, MOV10, PGAM5, PFN1, BUB3, CPAP, TPI1, YLPM1, RCN2, CKAP4, RAD54L2, ADD3, SAMHD1,
SPATS2L, BAIAP2, FGFR2, STRAP, KRT31, GMPPA, TUBB2A, RBM14, PRDX1, CDC45, PBXIP1, HSD17B4, NUP88, KIF13B, RTCA, RPL13, TOX4, MAP3K2, HDAC7, NARS1, UBE2R2, GRIN2C, NOC4L, ATG4B, HLA-B,
RRP1, MIF, RPL10A, MARK4, GNL3, DOK7, PLD2, RBM39, PRKAR1A, TRMT61A, EXOSC1, RPAP3, GYS2, ARHGEF2, KPNA4, RPS8, KPNA2, USP21, NXF1, F8, EMILIN3, CYFIP2, TIMM44, RASSF1, SRC,
KIF23, CPSF6, AIFM1, KRT6C, RPL26L1, RAB15, H2AC4, PIH1D1, TENM3, KRT17, SMARCA4, UTRN, SSBP1, SNRPF, LGMN, AMOT, RPS20, RHOQ, DHX16, HUWE1, CLTA, EEF1A1, KRT33B, ATP5PO, ALDOC,
ANK2, BRIX1, FLG, PES1, APOBEC3B, POLR3A, SOS1, YWHAQ, TUT4, AMOTL1, HSPA1B, EIF6, RSL1D1, PSMB5, PDZD11, EWSR1, KLC3, UNC80, USP7, NIP7, HSPA9, YTHDF2, CLIP1, RCBTB1, GRIN2B,
SMU1, LSM14A, HERC2, CYFIP1, DNAJB1, CRKL, SELL, MCM5, DAZAP1, HSPA7, SRSF6, EIF2S3, NUP50, RARS1, SRRM2, LIMA1, RUVBL2, STAT2, BAG5, AKT1S1, PIP, TUBA4A, BEND5, GRB2, KRT73,
CTPS1, IGF2BP2, YWHAE, SRP14, EML4, SPTBN1, GDI1, CDC5L, HADHB, RBM42, RPL18A, POLRMT, STAT6, LIMD1, SERPINB13, CASP8, PPIA, CALML5, KIF1C, P4HB, FABP4, U2SURP, DOK1, RNF41, U2AF1,
PRPF19, CNN3, ERCC1, PRP4K, TTR, LUC7L, RANGAP1, MTHFD1L, NEFM, BCAR1, NCAPD3, TIAM1, CHUK, MRPS9, PABPN1, CAPZB, CNTROB, BCAS2, NIF3L1, SOX2, RASA1, JUP, ANXA4, PSMB2, RPS12,
FLNB, POLR2C, CPSF1, RBM15, NMT1, EIF4A1, NARS2, USP8, KRT5, AGL, LSM6, EHHADH, XRCC5, USP39, RPS17, PPM1B, TJP2, SEC24C, TXN, PTBP1, SPTAN1, CACNA1E, SMARCC1, INA, CTNND1,
LGALS3BP, GRIN1, RANBP6, HNRNPF, HNRNPM, FAM91A1, DSG1, UBE2L3, IQGAP2, STRBP, SAFB, RPS5, RABGAP1, AP2A1, AZGP1, NDUFS2, PPFIA1, SRSF9, NFATC3, LANCL1, RANBP2, ARG1, TRMT6, RPS4X, SNRPA1,
CCDC88A, DBR1, HYOU1, SNRPE, UBA5, ATG3, TIA1, RAD18, MYBBP1A, PRDX4, U2AF2, KHSRP, PEG3, MAP1S, MKLN1, ILF2, PFKFB2, TRIP11, GAB2, SEC61A1, PRKCD, RPS23, TTBK2, PPP1R12A, GPKOW,
CIRBP, MAP7D1, MARK3, ABLIM1, RASA2, SMC1A, EEF1A2, TTN, PABPC4, GTF3C1, H1-0, HNRNPK, GAR1, IGHG2, GTPBP1, ACOX1, QARS, PUS7, TRAP1, STAT1, IRS2, ZNF638, PTPN14, DNAAF10, NOP56,
KPNA1, FLG2, PKP2, PCBP1, EPRS1, MARCKS, LARP1, GTF2I, GPC4, MTHFD1, DNAJC10, IGLC1, SLC25A5, AAMP, EPDR1, FUCA1, UHRF1, RBM28, PACS1, VSIG8, CACNB3, ERCC4, CANX, KHDRBS1, DYNC1LI1,
HNRNPCL1, CACNB2, FTSJ3, PCBD1, ZCCHC8, S100A8, OSBPL3, DDX54, PDIA6, HACD3, CTTN, PPP2CB, RBM4B, SAV1, RFC4, SYNCRIP, PLD1, BRAF, LGALS7B, MRPS22, NCOA7, DLD, GUCY2F, PAIP2, MYL6,
BEND3, RASAL2, EEF1E1, HNRNPUL1, KRT4, EIF3C, FN1, DDX47, SLK, IARS1, SEC24B, WDR5, DUSP1, RPL19, ATP6V1G2, LMO7, GRIN2A, YBX1, NCBP1, FGFR1, TEX10, WDR62, EIF3D, H2BC21, TMEM214,
CLASP2, EEF1G, FLNC, CLASP1, UPF3B, CAT, TWNK, WDFY3, TRMT112, MYO1B, TIMM50, SRSF7, CNP, PRKDC, HSPA8, RPS14, GUF1, DARS1, SRSF5, ATG5, NOC3L, MRPS14, ENPP1, DDX39B, RFC5,
NUP210, NAP1L1, RPL10L, RPL8, RASSF5, HDAC4, MRPL38, RPS19, TUBG1, RAPGEF2, MTDH, EIF4E2, PDRG1, AHCY, MRM1, CGN, PSMA6, TRA2A, RASA4B, HSPB1, ALMS1, NFATC2, ATG4A, RPP38, RFC2,
DAP3, GPRASP1, RPP30, RANBP9, RAB7A, UBA52, VHL, HNRNPUL2, TJP1, XPNPEP3, ALB, KARS1, NSUN4, RPL13A, CSNK1D, STK4, NUDT16L1, DDB1, ATP1A2, CDK4, ZNF326, GABARAPL2, RPS28, NOP9, SREK1,
PRPF39, NUDT21, NEDD4, EIF3F, RPL34, ABT1, HNRNPA1, CHRM3, LUC7L2, TMC1, PAWR, NFKB1, TRIM45, STK3, USP9X, PARD6A, DNAJA1, MTAP, SNTB2, USP20, ERH, PDPK1, DNAJC9, PIK3CD, POLR2A,
BYSL, UBE2M, EIF3B, GRAP, HNRNPAB, PPP6R3, KIF5B, FXR1, RBM45, VIM, PPA1, JAK1, DHX30, DNAJB6, TCEAL2, KRT3, CDC42, RTCB, DDX17, LSM1, LTV1, STAT4, SQSTM1, TOP1, GLI1,
KRT35, MYO18A, GARS1, HNRNPDL, HEXIM1, EIF5A, GAPDH, EIF2S2, ACTN1, UBC, RPL23A, MAP2K1, CACNA1B, GGH, KLC4, MAT2A, NEK1, PIK3CA, RPS25, BAG4, PPP2R2B, MSH2, GFAP, STAT5A, NPM1,
KBTBD6, HDLBP, RPL6, CERT1, RABEP1, EMG1, RAC1, TGM3, KRT76, ANXA2, GABARAPL1, EIF3A, PRMT1, PSME3, WBP2, EIF2AK2, SF3B2, HSPA6, PABPC1, TUBA1C, THRAP3, S100A11, DTNA, EEF1B2, RPL35,
KPNA3, PKP1, DDX6, DHX57, PLOD1, SNRPD3, TF, SNRPC, CACNB4, HARS2, CRX, TMX1, VDAC2, KRT10, IGF2BP1, TNRC6B, MYO10, ELAVL1, SFPQ, CSTB, PFN2, RPL5, NUP153, NFKBIA, DKC1,
SERPINB4, KRT77, MICU2, PEBP4, TP53BP2, SF3B3, DDX5, PPP2R3A, PSPC1, RPL35A, DCAF7, PNMA8A, KLHL12, ERBB3, TGM1, PCMT1, CDC37, RXRB, GLO1, TMEM160, PGAM2, KRT24, PDCD6, FRS3, ANXA1,
RPL22, PDXK, HRAS, DOCK7, LSM3, RBMXL2, MDH2, PRMT5, POF1B, RAB3GAP2, RPL27, GAB3, ZC3HAV1L, PWP1, PAICS, SERPINA1, MCM3, PRPF6, USP10, RO60, RPL3, NF1, PHB2, TFG, PSMB1,
MPDZ, SRSF4, HSPA5, DDX3X, RPS15A, MYH11, GRSF1, HNRNPA0, FGFR3, CEP250, CTNNB1, CHRM5, ARF1, H1-10, SPHK1, FASN, PARD6B, RAB39A, RFC1, TMA16, SRPX, RBM3, PPP2R1A, HLA-H, IRGQ,
POLR1C, RPL4, EIF3L, RPTN, IQCB1, CCT5, RPL38, GEMIN5, SLC25A13, KRT27, NELFB, ATP1A1, THOC6, ASPH, PTPN6, XPR1, SHROOM2, NSMAF, ARHGAP21, PPM1A, TRIM21, GABARAP, OFD1, GPC6, RPS7,
DAB2IP, FUS, IGF2BP3, MMP2, CALML3, PSMC4, RB1CC1, KRT6B, KRT71, HSPA4L, SUPT16H, CHRM1, ANKRD26, FOXK2, NOP2, MTCL2, FAM53C, API5, UBE2D2, ATIC, S100A9, TUBB, H1-2, PRDX6, KLC2,
MAP2K5, SHC1, CFL1, DHX9, DENND3, PRKAR2A, RBM8A, FAU, CSNK1A1, TBC1D1, AHSA1, SRSF1, IRS4, MARS1, DSG4, PIP4K2A, PDCD6IP, ANAPC1, EXOSC4, POFUT2, ALDH1B1, YWHAH, SLC2A4, DIP2B, DMBT1,
DCAF1, RPL10, DDX20, NACA, TSR1, RUVBL1, CUL9, ERBB2, EFTUD2, PHGDH, CYP2C8, SDHA, PUS1, KIF1B, PAK4, CACNB1, CLTCL1, GLG1, GTF2B, COXFA4, HADHA, GMPS, C8orf33, HSP90AB1, HNRNPR,
RBMX, CCT7, KRT16, LSM2, XRN2, RPN1, SHC2, CHD4, DHX38, KLC1, FUNDC1, NUCLEOLIN, CRNN, MAST3, TCP1, SSB, AGO2, PIK3R4, BLMH, SF3B1, DNAH1, BCLAF1, DDX18, MOGS, RPL11,
PLCG1, FYCO1, HSPH1, USP48, KRT80, KCTD20, CCT6A, QPCT, DDOST, TUBB4B, TARS2, STUB1, SLIRP, RPS24, DHX36, SNRPD2, HNRNPH2, PLEC, HP, GTF3C3, NAA38, STAT3, TUFM, COA6, RNF40,
PGK1, HSDL2, PI4KA, TFB2M, TBC1D4, HNRNPLL, SRRT, F7, GRB7, AGO1, TEFM, NME1, PECR, RBBP4, MBP, HP1BP3, POLR1A, S100A16
